sepiapterin reductase (NADP+) activity
Danio rerio, Gene Ontology annotations

Catalysis of the reactions: 7,8-dihydrobiopterin + NADP+ = sepiapterin + NADPH + H+ and (6R)-L-erythro-5,6,7,8-tetrahydrobiopterin + 2 NADP+ = 6-pyruvoyl-5,6,7,8-tetrahydropterin + 2 H+ + 2 NADPH.

Identifier: GO:0004757
Parent terms: is a oxidoreductase activity, acting on the CH-OH group of donors, NAD or NADP as acceptor
Aspect: molecular function
Evidence codes: IBA biological aspect of ancestor; IEA electronic annotation

Genes annotated directly (1):
- spra (sepiapterin reductase a): enables, IEA; IBA
